Organism: Xenopus laevis
Source: Xenbase phenotype annotations

Genes whose perturbation gives this phenotype (1):
- cd63.L (CD63 molecule L homeolog): morpholino injection PMID:33274331

Phenotype: abnormal anterior neural tube
Abnormality of anterior neural tube.
Identifier: XPO:0100170
Synonyms: abnormality of anterior neural tube
